Organism: Homo sapiens
Source: miEAA, miRPathDB Reactome mature

microRNAs (5):
hsa-miR-143-3p hsa-miR-15b-5p hsa-miR-29b-3p hsa-miR-3529-3p hsa-miR-6853-3p

microRNA set: Syndecan interactions
